Organism: Homo sapiens
Source: DSigDB
Evidence: PubChem bioassay activity

Targets (5):
- CYP3A4 (cytochrome P450 family 3 subfamily A member 4): Potency 25.1189 uM
- MAPK1 (mitogen-activated protein kinase 1): Potency 31.6228 uM
- ESR1 (estrogen receptor 1): Potency 8.6349 uM; Potency 21.6899 uM
- AHR (aryl hydrocarbon receptor): Potency 2.7306 uM; AhR Potency (uM) 4.85577 uM; AhR Potency (uM) 19.3312 uM; Potency 27.306 uM
- NFE2L2 (NFE2 like bZIP transcription factor 2): Potency 48.5577 uM; Ratio Potency (uM) 52.4314 uM

Compound: Phenmedipham
